Organism: Rattus norvegicus
Source: miEAA, miRWalk GO mature

microRNAs (5):
- rno-miR-30a-5p
- rno-miR-30b-5p
- rno-miR-30c-5p
- rno-miR-30d-5p
- rno-miR-30e-5p

microRNA set: GO0005507 copper ion binding
